# Mesenchymal stem cell, Synovium

Organism: Homo sapiens
Source: CellMarker 2.0
Tissue: Synovium
Condition: normal

Marker genes (10):
- LNGFR: experiment (PMID 26053045)
- NGFR (nerve growth factor receptor): reported as CD271; review (PMID 27141940)
- ENG (endoglin): review (PMID 23881068)
- CD34 (CD34 molecule): review (PMID 23881068)
- KIT (KIT proto-oncogene, receptor tyrosine kinase): reported as CD117; review (PMID 23881068)
- THY1 (Thy-1 cell surface antigen): reported as CD90; experiment (PMID 26053045); review (PMID 23881068)
- PECAM1 (platelet and endothelial cell adhesion molecule 1): reported as CD31; review (PMID 23881068)
- CD44 (CD44 molecule (IN blood group)): review (PMID 23881068)
- PTPRC (protein tyrosine phosphatase receptor type C): reported as CD45; review (PMID 23881068)
- BSG (basigin (Ok blood group)): reported as CD147; review (PMID 23881068)

Cell Ontology: CL:0000134
Papers: Mesenchymal stem cells in joint disease and repair. Nature reviews. Rheumatology 2013 (PMID 23881068) | Purified Human Synovium Mesenchymal Stem Cells as a Good Resource for Cartilage Regeneration. PloS one 2015 (PMID 26053045) | Mesenchymal stem cell subpopulations: phenotype, property and therapeutic potential. Cellular and molecular life sciences : CMLS 2016 (PMID 27141940)
